Organism: Mus musculus
Source: Gene Ontology annotations
Aspect: molecular function
Evidence codes: IDA direct assay; IEA electronic annotation; IMP mutant phenotype; ISO sequence orthology; ISS sequence or structural similarity

Genes annotated directly (2):
- Bckdha (branched chain ketoacid dehydrogenase E1, alpha polypeptide): contributes to, IMP (part of L-leucine catabolic process) PMID:31435015; IMP (part of L-isoleucine catabolic process) PMID:31435015; IMP (part of L-valine catabolic process) PMID:31435015; IDA (occurs in mitochondrial matrix) PMID:9611264; 2 more | enables, IEA; ISS; ISO
- Bckdhb (branched chain ketoacid dehydrogenase E1, beta polypeptide): contributes to, IMP (part of L-leucine catabolic process) PMID:31435015; IMP (part of L-isoleucine catabolic process) PMID:31435015; IMP (part of L-valine catabolic process) PMID:31435015; IDA (occurs in mitochondrial matrix) PMID:9611264; 2 more | enables, IDA PMID:9611264; IEA; ISS

GO term: branched-chain 2-oxo acid dehydrogenase activity
Catalysis of the reaction: N(6)-[(R)-lipoyl]-L-lysyl-[dihydrolipoyllysine-residue (2-methylpropanoyl)transferase] + 3-methyl-2-oxobutanoate + H+ = N(6)-[(R)-S(8)-2-methylpropanoyldihydrolipoyl]-L-lysyl-[dihydrolipoyllysine-residue (2-methylpropanoyl)transferase] + CO2. Also acts on 4-methyl-2-oxopentanoate and (S)-3-methyl-2-oxopentanoate, so that it acts on the 2-oxo acids that derive from the action of transaminases on valine, leucine and isoleucine.
Identifier: GO:0003863
Parent terms: is a oxidoreductase activity, acting on the aldehyde or oxo group of donors, disulfide as acceptor
